Organism: Drosophila melanogaster
Source: FlyBase gene groups

Members (1):
- sw (short wing)

Gene group: Cytoplasmic dynein intermediate chains (DYNC-IC)
Identifier: FBgg0000385
Parent terms: subgroup of Dynein intermediate chains (DYN-IC)
